Gene list: AGAT deficiency
Species: Homo sapiens
Database: Enrichr library Rare Diseases AutoRIF Gene Lists
Set type: genes associated with a disease
Resource: https://amp.pharm.mssm.edu/geneshot/

Genes (10):
PIR, GATM, OTC, ASL, TFCP2L1, GAA, SLC25A15, CAD, GAMT, SLC6A8
